GO term: tRNA 3'-terminal CCA addition
Species: Danio rerio
Database: Gene Ontology annotations
Description: Post-transcriptional addition of the terminal 3' CCA sequence to a tRNA which does not encode this sequence within the primary transcript. CCA addition proceeds by the sequential addition of CTP, CTP, and then ATP to the 3' end of the tRNA, yielding a diphosphate with each nucleotide addition.
Identifier: GO:0001680
Parent terms: is a tRNA 3'-end processing
Aspect: biological process
Evidence codes: IBA biological aspect of ancestor; IEA electronic annotation; IMP mutant phenotype

Genes annotated directly (1):
- trnt1 (tRNA nucleotidyl transferase, CCA-adding, 1): involved in, IMP PMID:26494905; IBA; IEA
